Organism: Homo sapiens
Source: Harmonizome dataset GO Biological Process Annotations 2015
Set type: biological process

Genes (11):
ADORA1, EMP2, F2R, F2RL1, GAS6, GJA1, GJA5, PDGFB, PTPRO, UTS2, UTS2R

Gene list: regulation of glomerular filtration
Any process that modulates the frequency, rate or extent of glomerular filtration. Glomerular filtration is the process in which blood is filtered by the glomerulus into the renal tubule. (Gene Ontology, GO_0003093)
Link: http://amigo.geneontology.org/amigo/term/GO:0003093
